# response to tumor necrosis factor (GO:0034612)

Organism: Homo sapiens
Source: miEAA, GO Annotations mature

microRNAs (1):
hsa-miR-142-3p
